Organism: Homo sapiens
Source: Enrichr library Orphanet Augmented 2021
Set type: genes associated with a disease
Resource: http://www.orphadata.org/

Genes (101):
- AADAT (aminoadipate aminotransferase)
- AGAP1 (ArfGAP with GTPase domain, ankyrin repeat and PH domain 1)
- ANK2 (ankyrin 2)
- ANLN (anillin, actin binding protein)
- ANTXR1 (ANTXR cell adhesion molecule 1)
- APBB2 (amyloid beta precursor protein binding family B member 2)
- ASAP2 (ArfGAP with SH3 domain, ankyrin repeat and PH domain 2)
- B4GALNT1 (beta-1,4-N-acetyl-galactosaminyltransferase 1)
- BCAN (brevican)
- BCAR1 (BCAR1 scaffold protein, Cas family member)
- CAP2 (cyclase associated actin cytoskeleton regulatory protein 2)
- CBARP (CACN subunit beta associated regulatory protein)
- CDC42BPA (CDC42 binding protein kinase alpha)
- CDR2L (cerebellar degeneration related protein 2 like)
- CERCAM (cerebral endothelial cell adhesion molecule)
- CERS1 (ceramide synthase 1)
- CHSY3 (chondroitin sulfate synthase 3)
- CIT (citron rho-interacting serine/threonine kinase)
- DDAH1 (dimethylarginine dimethylaminohydrolase 1)
- DLX1 (distal-less homeobox 1)
- DLX2 (distal-less homeobox 2)
- DNM1 (dynamin 1)
- DOCK7 (dedicator of cytokinesis 7)
- DRP2 (dystrophin related protein 2)
- DST (dystonin)
- EHBP1 (EH domain binding protein 1)
- EIF4G3 (eukaryotic translation initiation factor 4 gamma 3)
- ENAH (ENAH actin regulator)
- EPB41L1 (erythrocyte membrane protein band 4.1 like 1)
- EPB41L2 (erythrocyte membrane protein band 4.1 like 2)
- ETV1 (ETS variant transcription factor 1)
- ETV5 (ETS variant transcription factor 5)
- FAT1 (FAT atypical cadherin 1)
- FKBP9 (FKBP prolyl isomerase 9)
- GNG12 (G protein subunit gamma 12)
- GOLIM4 (golgi integral membrane protein 4)
- GPR176 (G protein-coupled receptor 176)
- HOXA13 (homeobox A13)
- HSPA12A (heat shock protein family A (Hsp70) member 12A)
- ITPKA (inositol-trisphosphate 3-kinase A)
- ITSN1 (intersectin 1)
- KANK2 (KN motif and ankyrin repeat domains 2)
- KCNIP3 (potassium voltage-gated channel interacting protein 3)
- KCTD3 (potassium channel tetramerization domain containing 3)
- LAMB1 (laminin subunit beta 1)
- LGR4 (leucine rich repeat containing G protein-coupled receptor 4)
- LRP11 (LDL receptor related protein 11)
- LRP4 (LDL receptor related protein 4)
- MAGI1 (membrane associated guanylate kinase, WW and PDZ domain containing 1)
- MAP1B (microtubule associated protein 1B)
- MEIS3 (Meis homeobox 3)
- MID1 (midline 1)
- MTCL1 (microtubule crosslinking factor 1)
- MTSS2 (MTSS I-BAR domain containing 2)
- MYO10 (myosin X)
- NCKAP1 (NCK associated protein 1)
- NCS1 (neuronal calcium sensor 1)
- NGEF (neuronal guanine nucleotide exchange factor)
- NOS1AP (nitric oxide synthase 1 adaptor protein)
- NR2F1 (nuclear receptor subfamily 2 group F member 1)
- NR2F2 (nuclear receptor subfamily 2 group F member 2)
- ONECUT2 (one cut homeobox 2)
- PCGF2 (polycomb group ring finger 2)
- PHLDB1 (pleckstrin homology like domain family B member 1)
- PKP4 (plakophilin 4)
- PLOD2 (procollagen-lysine,2-oxoglutarate 5-dioxygenase 2)
- POPDC3 (popeye domain cAMP effector 3)
- POU3F2 (POU class 3 homeobox 2)
- PPFIBP1 (PPFIB scaffold protein 1)
- PRRG1 (proline rich and Gla domain 1)
- PTPN11 (protein tyrosine phosphatase non-receptor type 11)
- PTPN21 (protein tyrosine phosphatase non-receptor type 21)
- PTPRF (protein tyrosine phosphatase receptor type F)
- PTPRG (protein tyrosine phosphatase receptor type G)
- RAB23 (RAB23, member RAS oncogene family)
- RASAL2 (RAS protein activator like 2)
- RBFOX2 (RNA binding fox-1 homolog 2)
- RHOBTB3 (Rho related BTB domain containing 3)
- ROCK2 (Rho associated coiled-coil containing protein kinase 2)
- SATB2 (SATB homeobox 2)
- SDC3 (syndecan 3)
- SEPTIN8 (septin 8)
- SEZ6L2 (seizure related 6 homolog like 2)
- SMAD6 (SMAD family member 6)
- SPIRE1 (spire type actin nucleation factor 1)
- SPRED2 (sprouty related EVH1 domain containing 2)
- SPRY4 (sprouty RTK signaling antagonist 4)
- STARD13 (StAR related lipid transfer domain containing 13)
- STXBP1 (syntaxin binding protein 1)
- TEAD1 (TEA domain transcription factor 1)
- TENM3 (teneurin transmembrane protein 3)
- TJP1 (tight junction protein 1)
- TLN2 (talin 2)
- TMC7 (transmembrane channel like 7)
- TTC23 (tetratricopeptide repeat domain 23)
- TYRO3 (TYRO3 protein tyrosine kinase)
- UGGT2 (UDP-glucose glycoprotein glucosyltransferase 2)
- WASF1 (WASP family member 1)
- ZHX3 (zinc fingers and homeoboxes 3)
- ZIC2 (Zic family zinc finger 2)
- ZNRF3 (zinc and ring finger 3)

Set: 2q32q33 microdeletion syndrome ORPHA:251019
